Organism: Homo sapiens
Source: miRecords validated targets

Validated targets (13):
- BAP1 (BRCA1 associated deubiquitinase 1): PMID 20005803
- BMI1 (BMI1 proto-oncogene, polycomb ring finger): PMID 21725369
- ELMO2 (engulfment and cell motility 2): PMID 20005803
- ERBIN (erbb2 interacting protein): PMID 20005803
- ERRFI1 (ERBB receptor feedback inhibitor 1): PMID 19671845
- KLHL20 (kelch like family member 20): PMID 20005803
- PTPRD (protein tyrosine phosphatase receptor type D): PMID 20005803
- RERE (arginine-glutamic acid dipeptide repeats): PMID 17923093
- WASF3 (WASP family member 3): PMID 19801681
- WDR37 (WD repeat domain 37): PMID 20005803
- ZEB1 (zinc finger E-box binding homeobox 1): PMID 18376396
- ZEB2 (zinc finger E-box binding homeobox 2): PMID 18376396, 20037478
- ZFPM2 (zinc finger protein, FOG family member 2): PMID 20005803

microRNA: hsa-miR-200b
